Set: sec23b
Organism: Homo sapiens
Source: Harmonizome dataset GeneRIF Biological Term Annotations
Set type: biological term
Association: gene-biological term associations from literature-supported statements describing functions of genes
Measurement: association by literature curation
Sec23 homolog B (S. cerevisiae). The protein encoded by this gene is a member of the SEC23 subfamily of the SEC23/SEC24 family, which is involved in vesicle trafficking. The encoded protein has similarity to yeast Sec23p component of COPII. COPII is the coat protein complex responsible for vesicle budding from the ER. The function of this gene product has been implicated in cargo selection and concentration. Multiple alternatively spliced transcript variants have been identified in this gene. [provided by RefSeq, Feb 2010] (NCBI Entrez Gene Database, 10483)

Genes (2):
SEC23A SEC23B
